# Sertoli-Leydig cell tumor

Organism: Xenopus laevis
Source: Alliance of Genome Resources disease annotations
Evidence codes: IEA electronic annotation

A sex cord-gonadal stromal tumor characterized by variable proportions of Sertoli cells, Leydig cells, primitive gonadal stroma and/or heterologous elements located in the ovaries and testicles.

Associated genes (2):
- inha.L (inhibin subunit alpha L homeolog): marker via orthology, IEA based on INHA (Hsa)
- inha.S (inhibin subunit alpha S homeolog): marker via orthology, IEA based on INHA (Hsa)

Identifier: DOID:2997
Synonyms: androblastoma; Androblastomas; Arrhenoblastoma; Sertoli-Leydig cell tumors
Parent terms: is a sex cord-gonadal stromal tumor
